# glycine dehydrogenase (decarboxylating) activity

Organism: Candida albicans SC5314
Source: Gene Ontology annotations
Aspect: molecular function
Evidence codes: IBA biological aspect of ancestor; NAS non-traceable author statement

Catalysis of the reaction: N(6)-[(R)-lipoyl]-L-lysyl-[glycine-cleavage complex H protein] + glycine + H+ = N(6)-[(R)-S(8)-aminomethyldihydrolipoyl]-L-lysyl-[glycine-cleavage complex H protein] + CO2.

Genes annotated directly (2):
- GCV1 (glycine decarboxylase subunit T): enables, NAS PMID:15387822
- GCV2 (glycine decarboxylase subunit P): enables, IBA

Identifier: GO:0004375
Parent terms: is a oxidoreductase activity, acting on the CH-NH2 group of donors, disulfide as acceptor
